hsa-miR-134-3p
Homo sapiens, DIANA-TarBase v9

Targets supported by HITS-CLIP (11):
TMX2-CTNND1 SEMA7A USP14 ZNF367 KMT2A HERC1 ACTN4 CTNND1 DNAJC16 FAT3 GTF2IRD1
